carbohydrate transmembrane transporter activity
Mus musculus, miEAA, miRPathDB GO Molecular function mature

microRNAs (2):
mmu-miR-141-3p mmu-miR-200a-3p
